# 500 genes up-regulated by MERS-CoV in Calu-3 cells from GSE139516 24h

Organism: Homo sapiens
Source: Enrichr library COVID-19 Related Gene Sets 2021
Set type: gene sets from coronavirus studies: infection signatures, host interactors and screen hits
Resource: https://maayanlab.cloud/covid19/

Genes (466):
ABCA12, ABCB1, ABL2, ABLIM1, ABLIM3, ADM, ADORA2B, ADPRHL1, AEN, AFDN, AFTPH, AGAP6, AKAP17A, ALOXE3, ALS2, AMD1, ANKRD10, ANKRD13C, ANKRD40, AOC2, AOC3, AP5Z1, ARFGEF2, ARHGAP12, ARHGEF37,
ARHGEF38, ARID5B, ARL4C, ARRDC3, ARRDC4, ARVCF, ASH1L, ATF3, ATF7IP, ATOSA, B3GNT5, BACH2, BAZ2B, BCL10, BCL3, BHLHE41, BIRC3, BLTP3A, BRD1, BRD2, BRF2, BRPF1, BRPF3, BTAF1, C2CD3,
CAMSAP1, CAPN7, CARD6, CCAR1, CCDC174, CCDC50, CCNL1, CD22, CDK17, CDKN2AIP, CDKN2B, CEACAM19, CEBPG, CELSR3, CHD2, CLK1, CNEP1R1, CNST, COBLL1, COG3, COL7A1, CPEB2, CREB5, CREBBP, CRY1,
CSF1, CSNK1A1, CSRNP1, CSRNP2, CWC25, CXCL2, CYLD, CYP1A1, DDIT3, DDX20, DDX60, DENND4B, DENND4C, DENND5A, DENND5B, DHRS2, DIDO1, DLG1, DMPK, DMXL2, DNAH17, DNAJC25, DNHD1, DNMBP, DPF2,
DSC2, DST, DUSP1, DUSP10, DUSP16, DUSP8, DYRK1A, E2F6, EFNA1, EFNB2, EGLN1, EGR1, EHBP1, EIF2AK3, ELF1, ELF4, ELL2, ENAH, EP300, EPC1, EPS8, ERRFI1, ETAA1, ETS1, ETS2,
EYA1, FAM13B, FAM171A1, FBN2, FEM1C, FERMT2, FGD6, FGF2, FILIP1L, FNDC3A, FNIP1, FNTA, FOSB, FOSL2, FOXO3, FRMD4B, FRMD6, FRS2, GADD45A, GATA6, GCNT3, GEM, GLIS3, GMEB2, GOLGA3,
GPAT3, GPATCH2L, GPATCH8, GPCPD1, GPNMB, GRIN2A, GSPT2, GTPBP2, GULP1, HDAC9, HECTD1, HELZ, HIPK3, HIVEP2, HKDC1, HPS5, HRH1, HSPA6, HSPB8, IBTK, ICE1, IFIH1, IFIT2, IL1RAP, IL23A,
IL6R, ING3, INHBA, INO80, INTS6, INTS7, IRF1, ITCH, ITGAM, ITSN2, JMJD1C, JUN, KANSL1, KANSL3, KCMF1, KDM2A, KDM6A, KDM6B, KIAA1671, KLF10, KLF11, KLF4, KLF6, KMT2C, KMT2E,
LCOR, LNX2, LONRF3, LPAR6, LPIN2, LURAP1L, LYST, MAFG, MAP3K1, MAP3K4, MAP3K9, MAP4K5, MB21D2, MBD1, MBIP, MED1, MED13L, MID1, MIER1, MIOS, MMD, MON2, MRNIP, MSANTD3, MTF1,
MTUS1, MXD1, MYCBP2, MYNN, MYOM1, NAA30, NAV2, NEDD4, NEDD4L, NEK1, NEURL3, NFATC3, NFIL3, NFKBIA, NFKBIE, NFRKB, NGDN, NIPBL, NLRC5, NOS3, NR1D1, NR1D2, NR3C1, NRBF2, NRCAM,
NTNG2, OSER1, OSTM1, PAN2, PARD6B, PCF11, PCNX2, PDE10A, PDE8A, PER2, PHC3, PHF20L1, PHF21A, PIGA, PIK3C2G, PIKFYVE, PIP5K1A, PITPNM2, PLA2G4C, PLEKHG3, PLK2, PLPP3, PPFIBP2, PPIL4, PPP1R10,
PPP1R15A, PPP1R3B, PPP1R3F, PPP2R5A, PPRC1, PPTC7, PRDM4, PTBP2, PTK2, PTPN21, PTPRZ1, QKI, R3HCC1L, RAB30, RABL2A, RAF1, RALGAPA1, RAPGEF1, RARB, RASAL2, RASEF, RASGRF2, RASSF1, RASSF6, RC3H1,
REL, REPS1, REV3L, RFX7, RHBDD3, RHOBTB1, RIOK3, RIT1, RMND5A, RND3, RNF103, RNF111, RNF114, RNF145, RNF146, RNF4, RNF6, RPRD2, RSPRY1, RUBCN, RUNX1, RYBP, SEMA3B, SENP1, SENP2,
SESN2, SETD2, SETD5, SETDB1, SETX, SH3D19, SH3RF2, SHROOM3, SIK3, SLC25A25, SLC30A1, SLC35F5, SLTM, SMAD7, SMG7, SMURF1, SMURF2, SNRK, SOCS2, SOX4, SPAG9, SPEN, SPIRE1, SPTY2D1, STAG1,
STK36, STK38L, STON2, STX16, STX3, SUPT20H, SVIL, SYNE1, SYNJ1, SYNPO, SZT2, TAB2, TANC2, TCEAL1, TCF12, TDG, TEP1, TET2, TET3, TGFBR2, THSD7A, TIAM2, TIPARP, TMC5, TNFAIP3,
TNFRSF10B, TNFRSF10D, TNFRSF9, TNKS, TNKS2, TNRC6A, TOGARAM1, TOX3, TP53BP2, TRA2B, TRAF1, TRIB1, TRIM31, TRIM5, TRIO, TRIP11, TRPS1, TSC22D1, TSC22D2, TTC1, TXNIP, UBAP1, UBE2J1, UBR1, UBR5,
USP15, USP31, USP36, USP43, USP53, USP54, UTP15, UVRAG, VEGFA, VPS54, WAC, WDR37, WWC1, XDH, YTHDC1, YY1AP1, ZBTB11, ZBTB17, ZBTB20, ZBTB35, ZBTB38, ZBTB48, ZC3H12A, ZC3H7A, ZCCHC10,
ZCCHC14, ZFAND5, ZFP36L1, ZFR, ZKSCAN5, ZKSCAN8, ZMIZ2, ZMYM2, ZMYM5, ZNF140, ZNF16, ZNF184, ZNF211, ZNF217, ZNF267, ZNF274, ZNF292, ZNF3, ZNF317, ZNF34, ZNF35, ZNF395, ZNF398, ZNF436, ZNF462,
ZNF473, ZNF532, ZNF550, ZNF554, ZNF592, ZNF608, ZNF609, ZNF697, ZNF778, ZNF827, ZNF84, ZNF841, ZSCAN25, ZSCAN26, ZZEF1, ZZZ3

Study: GSE139516
